Set: PMC5495034-supp Mcs.A001677 Supplemental Tables 1 3-5.docx-2-Down-regulated In Patient S Tumor
Species: Homo sapiens
Database: Enrichr library Rummagene signatures
Study: PMC5495034
Set type: gene sets mined from supplementary tables of open-access papers
Resource: https://rummagene.com/

Labelled down (9):
CYP17A1, GSTM1, GSTM5, NEK10, NRG1, PGR, TFF1, TP63, VEGFD
